Organism: Homo sapiens
Source: Enrichr library BioPlex 2017
Set type: proteins that physically interact with the named protein or belong to its complex
Resource: http://bioplex.hms.harvard.edu/

Genes (22):
- EPDR1 (ependymin related 1)
- HSPA5 (heat shock protein family A (Hsp70) member 5)
- ZNF460 (zinc finger protein 460)
- TRAF7 (TNF receptor associated factor 7)
- ZNF696 (zinc finger protein 696)
- MOCS1 (molybdenum cofactor synthesis 1)
- CTU1 (cytosolic thiouridylase subunit 1)
- ZNF579 (zinc finger protein 579)
- IDE (insulin degrading enzyme)
- TYW3 (tRNA-yW synthesizing protein 3 homolog)
- VPS26A (VPS26 retromer complex component A)
- COP1 (COP1 E3 ubiquitin ligase)
- GFER (growth factor, augmenter of liver regeneration)
- ACAD11 (acyl-CoA dehydrogenase family member 11)
- CTU2 (cytosolic thiouridylase subunit 2)
- PPP2CA (protein phosphatase 2 catalytic subunit alpha)
- NUDT6 (nudix hydrolase 6)
- STK40 (serine/threonine kinase 40)
- COL4A1 (collagen type IV alpha 1 chain)
- TSHB (thyroid stimulating hormone subunit beta)
- CUL1 (cullin 1)
- BOLA1 (bolA family member 1)

Gene list: TINAG
